CRKL (Homo sapiens): relations recorded in curated interaction databases

CRKL interacts with AAR2 (BioGRID) [PMID 28515276]; ABI1 (IntAct) [PMID 20598684]; ABL1 (IntAct/DIP/BioGRID/HPRD) [PMID 7493940, 7926767, 8524328, 8978305, 9067577, 9710592 and 10 more]; ABL2 (BioGRID) [PMID 33961781]; ACE2 (BioGRID) [PMID 34709727]; AHCY (IntAct) [PMID 28877994]; ALK (IntAct/BioGRID) [PMID 35384245]; AOX1 (BioGRID) [PMID 21988832]; APOB (IntAct/BioGRID) [PMID 26496610]; AREL1 (IntAct/BioGRID) [PMID 25814554]; ARHGAP32 (BioGRID/HPRD) [PMID 12446789]; ARHGAP42 (BioGRID) [PMID 33961781]; ARHGAP9 (BioGRID) [PMID 32203420]; ARHGEF5 (IntAct/BioGRID) [PMID 21988832, 32203420]; ASAP1 (BioGRID) [PMID 33961781]; ASAP3 (BioGRID) [PMID 33961781]; BAG3 (BioGRID) [PMID 23824909]; BCAR1 (IntAct/BioGRID/HPRD) [PMID 8810278, 8943292, 9020138, 9498705, 10753828, 18835194 and 2 more]; BCR (BioGRID/HPRD) [PMID 8978305, 10194128, 15143164]; BICD1 (BioGRID) [PMID 28718761]; BIK (IntAct/BioGRID) [PMID 21988832]; BIRC3 (BioGRID) [PMID 30948266]; BLK (IntAct/BioGRID) [PMID 32296183]; BLNK (BioGRID/HPRD) [PMID 11489945]; CAPZB (BioGRID) [PMID 35271311].
CRKL interacts with CBL (BIND/IntAct/BioGRID/HPRD) [PMID 7545163, 8524328, 8621483, 8626543, 8662998, 8943292 and 34 more]; CBLB (IntAct/BioGRID/HPRD) [PMID 8683103, 10022120, 12697763, 25814554]; CCDC6 (BioGRID) [PMID 32062451]; CD34 (BioGRID/HPRD) [PMID 11389015]; CDH1 (BioGRID) [PMID 25468996]; CEP170 (IntAct/BioGRID) [PMID 26638075]; CFTR (IntAct) [PMID 36012204]; CHMP4B (BioGRID) [PMID 31586073]; CIT (BioGRID) [PMID 31586073]; CLIC4 (BioGRID) [PMID 26344197]; CRK (HPRD) [PMID 9546424, 9614078]; CRY2 (BioGRID) [PMID 25756610]; CTTN (IntAct) [PMID 28877994]; CUL7 (BioGRID) [PMID 24711643]; CYLD (BioGRID) [PMID 31762063]; DAB1 (BioGRID/HPRD) [PMID 15062102, 15110774]; DCBLD2 (IntAct) [PMID 23770091]; DCP1A (IntAct/BioGRID) [PMID 26496610]; DCP2 (IntAct/BioGRID) [PMID 26496610]; DDX6 (IntAct/BioGRID) [PMID 26496610]; DNM2 (BIND) [PMID 15696170]; DOCK1 (IntAct/BioGRID) [PMID 26496610, 33961781]; DOCK2 (BioGRID/HPRD) [PMID 12393632]; DOCK5 (IntAct/BioGRID) [PMID 26496610, 33961781]; DOK1 (IntAct/BioGRID/HPRD) [PMID 9822717, 11071635, 11553620, 25814554].
CRKL interacts with DOK2 (IntAct/BioGRID) [PMID 25814554]; DYRK2 (IntAct) [PMID 32707033]; EDC3 (IntAct/BioGRID) [PMID 26496610, 33961781]; EDC4 (IntAct/BioGRID) [PMID 26496610, 33961781]; EFTUD2 (BioGRID) [PMID 28515276]; EGFR (IntAct/BioGRID) [PMID 16729043, 18271526, 23397142, 24658140, 25402006, 25754235 and 1 more]; EGLN3 (BioGRID) [PMID 26972000]; ELAVL1 (BioGRID) [PMID 19322201]; ELMO1 (BioGRID) [PMID 33961781]; ELMO2 (IntAct/BioGRID) [PMID 26496610, 33961781]; EPHA2 (IntAct/BioGRID) [PMID 35384245]; EPHA8 (IntAct/BioGRID) [PMID 35384245]; EPHB6 (HPRD) [PMID 11466354]; EPOR (BioGRID/HPRD) [PMID 9129019, 9344843, 11443118]; EPS15 (BioGRID) [PMID 19380743, 33961781]; ERBB2 (IntAct/BioGRID) [PMID 16273093, 22973453]; ERBB3 (IntAct/BioGRID) [PMID 16273093]; ERBB4 (IntAct) [PMID 16729043]; ETV6 (BioGRID/HPRD) [PMID 15143164]; EYA4 (BioGRID) [PMID 28675297]; FCGR1A (BioGRID/HPRD) [PMID 9820532]; FGFR1 (BioGRID) [PMID 19307307]; FGFR4 (IntAct/BioGRID) [PMID 35384245]; FLT1 (IntAct/BioGRID) [PMID 23397142]; FLT3 (IntAct) [PMID 28086240].
CRKL interacts with FYB1 (IntAct) [PMID 22074159]; FYN (HPRD) [PMID 15556646]; GAB1 (IntAct/BioGRID/HPRD) [PMID 10753869, 23397142, 24728074, 25241761, 30480076, 31585087]; GAB2 (BioGRID/HPRD) [PMID 9660791, 10871282, 11334882, 11466412]; GABARAPL1 (IntAct) [PMID 20562859]; GAREM1 (BioGRID) [PMID 21988832]; GARRE1 (BioGRID) [PMID 29395067]; GBF1 (BioGRID) [PMID 31519766]; GDPGP1 (BioGRID) [PMID 33961781]; GORAB (IntAct/BioGRID) [PMID 26496610]; GP6 (IntAct/DIP) [PMID 19940238]; GPATCH4 (BioGRID) [PMID 24981860]; GRB2 (BioGRID/HPRD) [PMID 9461587, 10477741]; GRN (IntAct/BioGRID) [PMID 18654987, 26370502]; HCK (IntAct/BioGRID) [PMID 23397142]; HDAC1 (BioGRID) [PMID 34709266]; HIP1R (BioGRID) [PMID 26344197]; HNF4A (BIND) [PMID 14988562]; HNRNPH2 (BioGRID) [PMID 26344197]; HSPA1A (BioGRID) [PMID 32687490]; HSPA1B (BioGRID) [PMID 32687490]; HSPA7 (BioGRID) [PMID 32687490]; HSPA8 (BioGRID) [PMID 32687490]; HUWE1 (BioGRID) [PMID 25147182]; IFIT5 (IntAct/BioGRID) [PMID 28514442, 33961781].
CRKL interacts with IFITM1 (BioGRID) [PMID 34709727]; IFITM3 (BioGRID) [PMID 34709727]; IFNA1 (IntAct) [PMID 31585087]; IFNA13 (IntAct) [PMID 31585087]; IFNAR1 (HPRD) [PMID 11167825]; IGF1R (IntAct/BioGRID/HPRD) [PMID 15522217, 25241761]; IMPACT (IntAct/BioGRID) [PMID 26496610]; INPP5D (BioGRID/HPRD) [PMID 11443118]; INSR (IntAct/HPRD) [PMID 15522217]; IRS4 (BioGRID/HPRD) [PMID 9614078]; ITGB1 (IntAct/DIP/HPRD) [PMID 19168626]; JUN (IntAct) [PMID 25609649]; KBTBD4 (BioGRID) [PMID 33417871]; KDM1A (BioGRID) [PMID 34709266]; KDM6B (BioGRID) [PMID 30224337]; KHDRBS1 (BioGRID) [PMID 21988832]; KIDINS220 (BioGRID/HPRD) [PMID 15167895, 16284401]; KIF14 (BioGRID) [PMID 31586073]; KIF20A (BioGRID) [PMID 31586073]; KIF23 (BioGRID) [PMID 31586073]; KIT (BioGRID/HPRD) [PMID 9092574, 11071635]; LAMA5 (IntAct/BioGRID) [PMID 18654987]; LINC02915 (IntAct/BioGRID) [PMID 26496610]; LMNA (BioGRID) [PMID 22412018]; LRRK2 (IntAct/BioGRID) [PMID 31046837].
CRKL interacts with LTBP4 (BioGRID) [PMID 18654987]; LYN (HPRD) [PMID 11443118]; MAGEL2 (BioGRID) [PMID 34265304]; MAP4K1 (BIND/IntAct/BioGRID/HPRD) [PMID 9788432, 9891069, 11279207, 32640226]; MAP4K3 (BioGRID) [PMID 32640226]; MAP4K4 (BioGRID) [PMID 32640226]; MAP4K5 (IntAct/BioGRID/HPRD) [PMID 9788432, 10648385, 32640226]; MAPK1 (IntAct/BioGRID) [PMID 23397142]; MAPK8 (IntAct) [PMID 16982329]; MAPT (IntAct) [PMID 35063084]; MARF1 (IntAct/BioGRID) [PMID 26496610, 29395067]; MCM2 (BioGRID) [PMID 25963833]; MEGF6 (IntAct/BioGRID) [PMID 18654987]; MOV10 (BioGRID) [PMID 22658674]; MPZL1 (IntAct/BioGRID) [PMID 26496610]; MSL1 (IntAct/BioGRID) [PMID 18654987]; MYC (BioGRID) [PMID 35013218, 36424410]; NAPA (IntAct) [PMID 28877994]; NAPG (IntAct) [PMID 28877994]; NEDD9 (BioGRID/HPRD) [PMID 9020138, 9162067, 9498705, 9820532]; NGF (HPRD) [PMID 11466412]; NINL (IntAct/BioGRID) [PMID 26638075]; NOTCH2 (IntAct/BioGRID) [PMID 18654987]; NTRK1 (BioGRID/HPRD) [PMID 11466412, 25921289]; NXF1 (BioGRID) [PMID 22658674].
CRKL interacts with ODF2 (IntAct/BioGRID) [PMID 26638075]; OGT (BioGRID) [PMID 26344197]; OTUB1 (IntAct/BioGRID) [PMID 26752685]; PCM1 (BioGRID) [PMID 32062451]; PDCD6 (BioGRID) [PMID 26344197]; PDGFRA (IntAct/BioGRID/HPRD) [PMID 9546424, 25241761]; PDGFRB (IntAct/BioGRID) [PMID 23397142]; PEAK1 (IntAct/BioGRID) [PMID 26496610, 33961781]; PEAK3 (BioGRID) [PMID 35192416]; PHC2 (BioGRID) [PMID 21988832]; PHF21A (BioGRID) [PMID 34709266]; PHGDH (IntAct) [PMID 28877994]; PIH1D1 (BioGRID) [PMID 28515276]; PIK3CB (BioGRID) [PMID 33961781]; PIK3R1 (IntAct/BioGRID/HPRD) [PMID 9092574, 9461587, 11418612, 16135792, 16982329, 23397142 and 1 more]; PIK3R2 (BioGRID/HPRD) [PMID 9092574, 9461587, 11553620]; PLEKHA1 (IntAct/BioGRID) [PMID 18654987]; PLEKHA4 (BioGRID) [PMID 31091453]; PLEKHA7 (IntAct) [PMID 28877994]; PLSCR1 (IntAct/BioGRID) [PMID 18654987]; PNRC1 (IntAct/BioGRID) [PMID 26496610]; POLR1D (IntAct/BioGRID) [PMID 21988832]; PPFIBP2 (BioGRID) [PMID 21988832]; PRAG1 (IntAct/BioGRID) [PMID 26496610, 33961781]; PRKN (BioGRID) [PMID 35987950].
CRKL interacts with PRNP (IntAct/BioGRID) [PMID 29791485]; PRPF8 (BioGRID) [PMID 28515276]; PRR3 (IntAct/BioGRID) [PMID 26496610]; PRSS21 (HPRD) [PMID 10945997]; PSMC6 (IntAct/BioGRID) [PMID 32296183]; PTEN (BioGRID) [PMID 15717329]; PTK2 (IntAct/BioGRID) [PMID 23397142]; PTPDC1 (IntAct/BioGRID) [PMID 32296183]; PTPN11 (IntAct/BioGRID/HPRD) [PMID 9344843, 9660791, 11466412, 23397142]; PTPN4 (BioGRID) [PMID 27432908, 28675297]; PXN (IntAct/BioGRID/HPRD) [PMID 7493940, 11463817]; RAB11A (BioGRID) [PMID 37232246]; RAF1 (IntAct/BioGRID) [PMID 23397142]; RAPGEF1 (BIND/IntAct/BioGRID/HPRD) [PMID 8621483, 8943292, 9067577, 9129019, 9178909, 9311917 and 15 more]; RCOR1 (BioGRID) [PMID 34709266]; RECQL4 (BioGRID) [PMID 29229926]; RET (BioGRID) [PMID 32062451]; RIN3 (IntAct/BioGRID) [PMID 25814554, 31413325, 32552912]; RNF113A (BioGRID) [PMID 35819319]; RPL31 (IntAct/BioGRID) [PMID 21988832]; RPN1 (IntAct) [PMID 28877994]; RPRD1B (IntAct) [PMID 28877994]; RPSA (IntAct) [PMID 28877994]; RRBP1 (IntAct) [PMID 28877994]; RSPRY1 (IntAct) [PMID 28877994].
CRKL interacts with SAFB (IntAct) [PMID 28877994]; SASH1 (BioGRID) [PMID 30480076]; SDC4 (IntAct) [PMID 28877994]; SEC13 (IntAct) [PMID 28877994]; SEC23A (IntAct) [PMID 28877994]; SEC23B (IntAct) [PMID 28877994]; SEC24C (IntAct) [PMID 28877994]; SEH1L (IntAct) [PMID 28877994]; SEMA7A (IntAct) [PMID 28877994]; SEPHS1 (IntAct/BioGRID) [PMID 26344197, 28877994]; SEPTIN2 (IntAct) [PMID 28877994]; SEPTIN7 (IntAct) [PMID 28877994]; SERPINH1 (IntAct) [PMID 28877994]; SET (IntAct) [PMID 28877994]; SETD1A (IntAct) [PMID 28877994]; SF1 (IntAct) [PMID 28877994]; SFPQ (IntAct) [PMID 28877994]; SGF29 (IntAct) [PMID 28877994]; SGTA (IntAct) [PMID 28877994]; SH3GL1 (IntAct) [PMID 28877994]; SH3KBP1 (IntAct/BioGRID) [PMID 28877994, 31980649]; SHANK3 (BioGRID) [PMID 21988832]; SHC1 (BioGRID/HPRD) [PMID 9344843, 9461587]; SHKBP1 (IntAct) [PMID 28877994]; SIPA1L3 (IntAct) [PMID 28877994].
CRKL interacts with SLBP (IntAct) [PMID 28877994]; SMN1 (IntAct) [PMID 28877994]; SMN2 (IntAct) [PMID 28877994]; SMTN (IntAct) [PMID 28877994]; SNRNP70 (IntAct) [PMID 28877994]; SNW1 (IntAct) [PMID 28877994]; SNX9 (IntAct) [PMID 28877994]; SOCS1 (IntAct/BioGRID) [PMID 25814554, 29991678]; SORBS1 (IntAct) [PMID 28877994]; SORBS2 (IntAct) [PMID 28877994]; SOS1 (IntAct/BioGRID/HPRD) [PMID 8943292, 9162067, 23397142, 26496610, 32203420, 33961781]; SOS2 (BioGRID/HPRD) [PMID 8943292, 9067577, 33961781]; SP100 (IntAct/BioGRID) [PMID 24981860]; SPINT1 (IntAct) [PMID 28877994]; SPTAN1 (IntAct) [PMID 28877994]; SPTBN1 (IntAct) [PMID 28877994]; SQSTM1 (IntAct) [PMID 28877994]; SRC (IntAct) [PMID 28877994]; SRRM2 (IntAct) [PMID 28877994]; SRRT (IntAct) [PMID 28877994]; SSR1 (IntAct) [PMID 28877994]; STAT5A (BIND/IntAct/BioGRID/HPRD) [PMID 9657743, 9837784, 9845531, 10926930, 11097834, 11167825]; STAT5B (HPRD) [PMID 10926930, 11097834]; STAU1 (BioGRID) [PMID 30948266]; STOML2 (IntAct) [PMID 28877994].
CRKL interacts with STON2 (IntAct) [PMID 28877994]; SYK (BIND/BioGRID/HPRD) [PMID 11313252, 15556646]; TAF1 (BIND) [PMID 12808131]; TELO2 (IntAct/BioGRID) [PMID 26496610]; TGFB1I1 (HPRD) [PMID 9858471]; TMEM168 (IntAct/BioGRID) [PMID 25814554]; TNK2 (BioGRID) [PMID 28739485]; TNS2 (IntAct/BioGRID) [PMID 21988832, 25814554, 28675297]; TOP3B (BioGRID) [PMID 34709727]; TRAP1 (IntAct/BioGRID) [PMID 26496610]; TRIM14 (BioGRID) [PMID 29053956]; TRIM67 (BioGRID) [PMID 36215168]; TYK2 (BioGRID/HPRD) [PMID 9374471]; UBE2M (BioGRID) [PMID 28581483]; UBL5 (IntAct/BioGRID) [PMID 26496610]; UBQLN2 (BioGRID) [PMID 33277362]; USP53 (IntAct/BioGRID) [PMID 32296183]; USP7 (IntAct/BioGRID) [PMID 19615732]; VCAM1 (IntAct) [PMID 22623428]; WAC (BioGRID) [PMID 21988832]; WAS (BIND/BioGRID/HPRD) [PMID 11313252]; WIPF1 (BIND/HPRD) [PMID 12504004]; XRCC6 (BioGRID) [PMID 30585729]; YES1 (IntAct/BioGRID) [PMID 32296183]; YY1 (IntAct/BioGRID) [PMID 21988832].
CRKL interacts with ZAP70 (BIND) [PMID 10419455, 12504004]; ZRANB1 (BioGRID) [PMID 35944360].
CRKL is in a complex with CRK (CORUM) [PMID 9546424, 11114738]; PDGFRA (CORUM) [PMID 9546424]; RAPGEF1 (CORUM) [PMID 9546424, 11114738, 11804588]; WAS (CORUM) [PMID 12504004]; WIPF1 (CORUM) [PMID 12504004]; ZAP70 (CORUM) [PMID 12504004].